Set: Ciliary dyskinesia-bronchiectasis
Species: Homo sapiens
Database: Enrichr library Rare Diseases GeneRIF Gene Lists
Set type: genes associated with a disease
Resource: https://www.ncbi.nlm.nih.gov/gene/about-generif

Genes (102):
NGFR, CEP250, BAP1, LCA5, TMEM231, LIFR, DNAI1, NPHP1, RP2, CEP290, TRPV1, CEP19, PKHD1, HDAC6, PKD2, LEP, BBS4, DNAH11, ARL13B, MKS1, B9D1, RSPH1, ARL3, CRLF1, NEK8,
LTBP2, PRDX1, ADM, NTRK1, UNC119, RPGR, VHL, BBS1, RAB8A, CCDC40, ADRB1, IFT140, TRPV4, PCM1, CCP110, PLEKHA7, IQCB1, AHI1, DNAAF1, MYOC, TTC21B, CYP1B1, SUFU, NTRK2, CLCF1,
IL6ST, IL6, CNTF, DNAAF11, DNAH5, CSPP1, CCDC39, ZMYND10, INPP5E, RPGRIP1, PDE6D, OCRL, DRC4, DNAAF4, WDR35, OFD1, GNAQ, DNAH1, NOS2, DYNC2H1, AURKA, PLK1, TMEM67, SHH, B9D2,
BDNF, ADRB2, DCDC2, CFAP418, RPGRIP1L, WDR36, FAM161A, RSPH4A, IL6R, MAK, FOXJ1, PTGS2, LIF, ALMS1, CEP164, MFRP, CFTR, CC2D2A, ARL6, RHO, LOXL1, TGFB1, PKD1, GNA11, CNTFR,
KIAA0586, SMO
